Organism: Homo sapiens
Source: Harmonizome dataset DisGeNET Gene-Disease Associations
Set type: disease
Association: gene-disease associations curated from genetic association studies
Measurement: genetic association by data aggregation from genome-wide association and other genetic association studies

Genes (152):
ABCB6, ACE, ACE2, ACR, AGRP, ANOS1, ART3, ARTN, BCL2, BOLL, BRD2, BRDT, BTNL2, CCDC157, CD24, CDC20, CDK2, CFB, CFTR, CHD2, CHD7, CHSY1, CLCA4, CYP19A1, CYP21A2,
DAZ1, DAZ2, DAZ3, DAZ4, DCX, DDX25, DDX3Y, DDX4, DMC1, DMRT1, DNMT3B, DUSP6, ENTPD6, F2R, FANCM, FAT1, FGF17, FGF8, FGFR1, FKBP6, FKBPL, FSHR, GALNT12, GAPDHS, GNAO1,
GNRH1, GNRHR, GTF2A1L, H1-4, HCRT, HLA-DPB1, HLA-DRA, HLA-DRB1, HORMAD1, HORMAD2, HS6ST1, ICAM1, IGF2, KDM3A, KISS1, KISS1R, KLHL10, MAPK6, MARCKS, MARCO, MBD2, MEI1, MEIOB, MLH1, MND1,
MOBP, MSH5, MTHFR, MTR, MTRR, NALF1, NANOS1, NANOS3, NPAS2, NR1I2, NR3C1, NR5A1, NSMF, NXF2, NXF2B, OAT, PABPC1, PABPC3, PARP1, PEX10, PGAM4, PIWIL4, PLCH2, PRM1, PRMT6,
PROK2, PROKR2, PROM1, PTBP2, PTK2, PTPRD, RBM45, RBMY1A1, RBMY1D, RIN2, RNF212, RNF8, SEMG1, SEPTIN12, SHOX, SIRPA, SIRPG, SLC52A2, SLCO5A1, SOHLH1, SOX30, SOX5, SPATA25, SPEM1, SPRY4,
STAG3, STAR, SYCE1, SYCP3, TAC3, TACR3, TAF4B, TDRD9, TDRKH, TEX11, TEX14, TEX15, TGM4, TP53, TSBP1, TSC22D3, TSPY1, USF1, USP26, USP9Y, VCX, VIM, WDR11, WT1, XRCC1,
XRCC2, ZMYND15

Gene list: Non-Obstructive Azoospermia
Absence of any measurable level of sperm in his semen, resulting from a defect in the production of spermatozoa in the testes. Can be differentiated from obstructive azoospermia on the basis of testicular biopsy. (Human Phenotype Ontology, HP_0011961)
Link: https://www.disgenet.org/browser/0/1/0/C4021107
